# ALDH16A1

Organism: Homo sapiens
Source: miEAA, miRTarBase mature

microRNAs (2):
hsa-miR-1247-5p, hsa-miR-186-5p
